Phenotype: abnormal T cell activation
Species: Mus musculus
Database: Mouse Genome Informatics, Mammalian Phenotype annotations of single-gene genotypes
Description: anomaly in the process of producing effector T cells from naive T cells
Identifier: MP:0001828
Synonyms: abnormal T-cell activation
Parent terms: is a abnormal T cell physiology
Child terms with annotated genes: abnormal thymocyte activation (20); abnormal T cell proliferation (277)

Genes whose perturbation gives this phenotype (87):
- Itgam (integrin alpha M): Itgam<tm1Bll>/Itgam<tm1Bll> PMID:15210787
- Itgb2 (integrin beta 2): Itgb2<tm1Bay>/Itgb2<tm1Bay> PMID:14634077
- Psmb10 (proteasome (prosome, macropain) subunit, beta type 10): Psmb10<Tub6>/Psmb10<+> PMID:29654304
- Pdcd1 (programmed cell death 1): Pdcd1<tm1Hon>/Pdcd1<tm1Hon> PMID:25964334
- Il12rb2 (interleukin 12 receptor, beta 2): Il12rb2<tm1Jm>/Il12rb2<tm1Jm> PMID:16081683
- Nedd4 (neural precursor cell expressed, developmentally down-regulated 4): Nedd4<Gt(XA209)Byg>/Nedd4<Gt(XA209)Byg> PMID:18931680
- Nup210 (nucleoporin 210): Nup210<tm1.1Mdan>/Nup210<tm1.1Mdan> PMID:29736031
- Crtam (cytotoxic and regulatory T cell molecule): Crtam<tm1Achn>/Crtam<tm1Achn> PMID:18329370
- Itgal (integrin alpha L): Itgal<tm1Hlz>/Itgal<tm1Hlz> PMID:15955836
- Aire (autoimmune regulator): Aire<tm1Ptsn>/Aire<tm1Ptsn> PMID:19265170
- Itgad (integrin, alpha D): Itgad<tm1Bll>/Itgad<tm1Bll> PMID:15210787
- Stat1 (signal transducer and activator of transcription 1): Stat1<fae>/Stat1<fae>
- Dbnl (drebrin-like): Dbnl<Gt(betageo)11Byg>/Dbnl<Gt(betageo)11Byg> PMID:16055701
- Card11 (caspase recruitment domain family, member 11): Card11<tm1Litt>/Card11<tm1Litt> PMID:12867038; Card11<tm1Pngr>/Card11<tm1Pngr> PMID:12818158; Card11<unm>/Card11<unm> PMID:12818157; 2 more
- Map3k14 (mitogen-activated protein kinase kinase kinase 14): Map3k14<aly>/Map3k14<aly> PMID:9010048
- Tnfrsf18 (tumor necrosis factor receptor superfamily, member 18): Tnfrsf18<tm1Ppp>/Tnfrsf18<tm1Ppp> PMID:12070049
- Pik3cg (phosphatidylinositol-4,5-bisphosphate 3-kinase catalytic subunit gamma): Pik3cg<tm1Pngr>/Pik3cg<tm1Pngr> PMID:10669416
- Cbl (Cbl proto-oncogene): Cbl<tm1Ddlb>/Cbl<tm2Wlan> PMID:16211006
- 1700016L21Rik (RIKEN cDNA 1700016L21 gene): 1700016L21Rik<Tg(Itgax-HBEGF/EGFP)57Lan>/0 PMID:12196292
- Pfdn1 (prefoldin 1): Pfdn1<Gt(GTR1.3)1Rul>/Pfdn1<Gt(GTR1.3)1Rul> PMID:18566413
- Jph4 (junctophilin 4): Jph4<tm1Hta>/Jph4<tm1Hta> PMID:26929330
- Lig4 (ligase IV, DNA, ATP-dependent): Lig4<tm2.1Fwa>/Lig4<tm2.1Fwa> PMID:20133615
- Irak3 (interleukin-1 receptor-associated kinase 3): Irak3<tm1Flv>/Irak3<tm1Flv> PMID:24696448
- Nfkbia (nuclear factor of kappa light polypeptide gene enhancer in B cells inhibitor, alpha): Nfkbia<tm1.1Pjc>/Nfkbia<tm1.1Pjc> PMID:20696914
- Bcl10 (B cell leukemia/lymphoma 10): Bcl10<tm1Mak>/Bcl10<tm1Mak> PMID:11163238
- Slfn2 (schlafen 2): Slfn2<m1Btlr>/Slfn2<m1Btlr> PMID:20190759
- Tnfsf14 (tumor necrosis factor (ligand) superfamily, member 14): Tnfsf14<tm1Ddy>/Tnfsf14<tm1Ddy> PMID:12807825
- Fyn (Fyn proto-oncogene, Src family tyrosine kinase): Fyn<tm1Rmp>/Fyn<tm1Rmp> PMID:1516132
- Btla (B and T lymphocyte associated): Btla<tm1Kay>/Btla<tm1Kay> PMID:15128774; Btla<tm1Kmm>/Btla<tm1Kmm> PMID:16237069; Btla<tm1Dgra>/Btla<tm1Dgra> PMID:19342624
- Lat (linker for activation of T cells): Lat<tm2.1Mal>/Lat<tm2.1Mal> PMID:12970761
- Trim21 (tripartite motif-containing 21): Trim21<tm1Mwah>/Trim21<tm1Mwah> PMID:19635858
- Ahnak (AHNAK nucleoprotein): Ahnak<tm1Vtm>/Ahnak<tm1Vtm> PMID:18191595
- Mmp19 (matrix metallopeptidase 19): Mmp19<tm1Rase>/Mmp19<tm1Rase> PMID:18523579
- Ifih1 (interferon induced with helicase C domain 1): Ifih1<Rgsc422>/Ifih1<+> PMID:24530055
- Jak3 (Janus kinase 3): Jak3<tm1Ljb>/Jak3<tm1Ljb> PMID:7481767; Jak3<tm1Ljb>/Jak3<tm1Ljb> PMID:10419884
- Orai1 (ORAI calcium release-activated calcium modulator 1): Orai1<tm1Rao>/Orai1<+> PMID:18591248; Orai1<tm1Rao>/Orai1<tm1Rao> PMID:18591248
- Pip4k2c (phosphatidylinositol-5-phosphate 4-kinase, type II, gamma): Pip4k2c<tm1b(KOMP)Wtsi>/Pip4k2c<tm1b(KOMP)Wtsi> PMID:27313209
- Foxo3 (forkhead box O3): Foxo3<Gt(XAO26)Byg>/Foxo3<Gt(XAO26)Byg> PMID:15308101
- Ets1 (Ets proto-oncogene 1, transcription factor): Ets1<tm2Jml>/Ets1<tm2Jml> PMID:9806641
- Mapk8 (mitogen-activated protein kinase 8): Mapk8<tm1Wag>/Mapk8<tm1Wag> PMID:11157052
- Zap70 (zeta-chain (TCR) associated protein kinase): Zap70<mur>/Zap70<mur>
- Copa (coatomer protein complex subunit alpha): Copa<tm1.1Shum>/Copa<+> PMID:32198142
- Socs4 (suppressor of cytokine signaling 4): Socs4<m1Nch>/Socs4<m1Nch> PMID:24809749
- Map3k2 (mitogen-activated protein kinase kinase kinase 2): Map3k2<tm1Bisu>/Map3k2<tm1Bisu> PMID:12138187
- Dgkz (diacylglycerol kinase zeta): Dgkz<tm1Gak>/Dgkz<tm1Gak> PMID:12883552
- Cd48 (CD48 antigen): Cd48<tm1Rsr>/Cd48<tm1Rsr> PMID:9927686
- Cd3g (CD3 antigen, gamma polypeptide): Cd3g<tm1Amk>/Cd3g<tm1Amk> PMID:11160319
- H2-D1 (histocompatibility 2, D region locus 1): H2-D1<bm14>/H2-D1<bm14> PMID:15728484
- Ptpn22 (protein tyrosine phosphatase, non-receptor type 22 (lymphoid)): Ptpn22<tm2Achn>/Ptpn22<tm2Achn> PMID:19299707
- Il2rb (interleukin 2 receptor, beta chain): Il2rb<tm1Mak>/Il2rb<tm1Mak> PMID:7770771; Il2rb<tm1Mak>/Il2rb<tm1Mak> PMID:12196288
- Mapk9 (mitogen-activated protein kinase 9): Mapk9<tm1Mka>/Mapk9<tm1Mka> PMID:10021384
- Il2 (interleukin 2): Il2<tm1Hor>/Il2<tm1Hor> PMID:22590468; Il2<m1>/Il2<m1> PMID:11857342
- Slc33a1 (solute carrier family 33 (acetyl-CoA transporter), member 1): Slc33a1<tm1.1Lpu>/Slc33a1<+> PMID:24828632
- Ebi3 (Epstein-Barr virus induced gene 3): Ebi3<Gt716Lex>/Ebi3<Gt716Lex> PMID:23102608
- Trex1 (three prime repair exonuclease 1): Trex1<tm1.1Fwpe>/Trex1<tm1.1Fwpe> PMID:25848017
- Dusp22 (dual specificity phosphatase 22): Dusp22<tm1Tht>/Dusp22<tm1Tht> PMID:24714587
- Ikbkb (inhibitor of kappaB kinase beta): Ikbkb<em1Macc>/Ikbkb<em1Macc> PMID:30337470; Ikbkb<em1Macc>/Ikbkb<+> PMID:30337470
- Prkcq (protein kinase C, theta): Prkcq<tm1Litt>/Prkcq<tm1Litt> PMID:10746729
- Vsir (V-set immunoregulatory receptor): Vsir<tm1Lex>/Vsir<tm1Lex> PMID:25964334
- Prf1 (perforin 1 (pore forming protein)): Prf1<tm1Sdz>/Prf1<tm1Sdz> PMID:15069016
- Bhlhe40 (basic helix-loop-helix family, member e40): Bhlhe40<tm1Tan>/Bhlhe40<tm1Tan> PMID:11668339
- Il21r (interleukin 21 receptor): Il21r<tm1Day>/Il21r<tm1Day> PMID:11970879
- Sucnr1 (succinate receptor 1): Sucnr1<tm1Dgen>/Sucnr1<tm1Dgen> PMID:18820681
- Foxn1 (forkhead box N1): Foxn1<nu>/Foxn1<nu> PMID:4929778
- Zdhhc2 (zinc finger, DHHC domain containing 2): Zdhhc2<em1Eko>/Zdhhc2<em1Eko> PMID:33488612
- Ifng (interferon gamma): Ifng<tm1.1Hayg>/Ifng<tm1.1Hayg> PMID:25342713
- Coro1a (coronin, actin binding protein 1A): Coro1a<tm1Jpie>/Coro1a<tm1Jpie> PMID:18345003; Coro1a<ptcd>/Coro1a<ptcd> PMID:18836449; Coro1a<ptcd>/Coro1a<tm1Achn> PMID:18836449
- Dusp14 (dual specificity phosphatase 14): Dusp14<Gt(OST210117)Lex>/Dusp14<Gt(OST210117)Lex> PMID:24403530
- Il15ra (interleukin 15 receptor, alpha chain): Il15ra<tm1.1Nsl>/Il15ra<tm1.1Nsl> PMID:15322176
- Laptm5 (lysosomal-associated protein transmembrane 5): Laptm5<tm1Jow>/Laptm5<tm1Jow> PMID:18619870
- Igha (immunoglobulin heavy constant alpha): Igha<tm1Grh>/Igha<tm1Grh> PMID:10072491
- Ptprc (protein tyrosine phosphatase receptor type C): Ptprc<tm1Weis>/Ptprc<tm1Weis> PMID:11163182; Ptprc<tm1Weis>/Ptprc<tm1Weis> PMID:19299707
- Ptger4 (prostaglandin E receptor 4 (subtype EP4)): Ptger4<tm1Sna>/Ptger4<tm1Sna> PMID:12740571
- Npy1r (neuropeptide Y receptor Y1): Npy1r<tm1.1Wpg>/Npy1r<tm1.1Wpg> PMID:16330815
- Lcp2 (lymphocyte cytosolic protein 2): Lcp2<tm3Gak>/Lcp2<tm3Gak> PMID:18342008; Lcp2<tm4Gak>/Lcp2<tm4Gak> PMID:18342008
- Lax1 (lymphocyte transmembrane adaptor 1): Lax1<tm1Wz>/Lax1<tm1Wz> PMID:15843560
- Cd1d1 (CD1d1 antigen): Cd1d1<tm1.2Aben>/Cd1d1<tm1.2Aben> PMID:21921158
- Ccl21a (C-C motif chemokine ligand 21 (serine)): plt/plt PMID:16272282
- Smad3 (SMAD family member 3): Smad3<tm1Cxd>/Smad3<tm1Cxd> PMID:10064594
- Clpp (caseinolytic mitochondrial matrix peptidase proteolytic subunit): Clpp<Gt(IST11134F10)Tigm>/Clpp<Gt(IST11134F10)Tigm> PMID:23851121; Clpp<Gt(IST13563G11)Tigm>/Clpp<Gt(IST13563G11)Tigm> PMID:23851121
- Tbc1d10c (TBC1 domain family, member 10c): Tbc1d10c<tm1.2Psou>/Tbc1d10c<tm1.2Psou> PMID:23109291
- Il2ra (interleukin 2 receptor, alpha chain): Il2ra<tm1Dw>/Il2ra<tm1Dw> PMID:12391195
- Vav1 (vav guanine nucleotide exchange factor 1): Vav1<tm2Bbd>/Vav1<tm2Bbd> PMID:9601639
- Adcyap1 (adenylate cyclase activating polypeptide 1): Adcyap1<tm1Clw>/Adcyap1<tm1Clw> PMID:23500093
- Il6st (interleukin 6 signal transducer): Il6st<tm1Thir>/Il6st<tm1Thir> PMID:12370259
- Mir146 (microRNA 146): Mir146<tm1.1Bal>/Mir146<tm1.1Bal> PMID:21555486; Mir146<tm2.1Bal>/Mir146<tm2.1Bal> PMID:21555486
- Itk (IL2 inducible T cell kinase): Itk<tm1Ljb>/Itk<tm1Ljb> PMID:9584150

Further genes annotated to more specific terms (225):
Ackr4, Appl1, Arhgef1, Arhgef6, B3gnt2, Bcl2l1, Bcl6b, Bclaf1, Bhlhe41, Birc2, Birc3, Cadm1, Carmil2, Cblb, Ccdc88b, Ccl5, Ccnd3, Ccr2, Ccr5, Ccr6, Cd151, Cd209a, Cd226, Cd247, Cd274,
Cd276, Cd28, Cd2ap, Cd4, Cd44, Cd5, Cd59a, Cd74, Cd81, Cd83, Cd86, Cdk6, Cdkn1a, Cdkn1b, Chst3, Ciita, Cimap2, Cish, Clec4d, Crh, Crlf2, Ctla4, Dck, Dclre1c, Diaph1,
Dock8, Dok1, Dtx1, Dusp10, Dusp4, Dusp5, E2f1, E2f2, Eif2ak2, Elf4, Ephb6, Erap1, Fas, Fasl, Fcer1g, Fgl2, Foxp3, Fyb1, G6pc2, Gadd45a, Gadd45b, Gfi1, Gnai2, Gpr132, Gpr174,
Grap, H2-DMa, Havcr2, Hcls1, Hr, Hrh1, Hsh2d, Icos, Ifnb1, Ighm, Ikzf1, Ikzf3, Ikzf4, Il10, Il17a, Il17f, Il1r1, Il20rb, Il23a, Il27ra, Il2rg, Il31ra, Il4ra, Il7r, Impdh1,
Irf1, Irf4, Itgax, Itpkb, Jund, Ksr1, Lat2, Lbr, Lck, Lep, Lepr, Lif, Lrfn2, Lrrc8a, Ly6a, Ly9, m1Nish, Malt1, Map3k8, Map4k1, Map4k3, Mapk14, Mapk3, Marchf7, Mbd2,
Mbp, Mirc14, Mmp9, Mog, Mta2, Mxi1, Myc, Nckap1l, Ncoa3, Ndfip1, Nfat5, Nfkb1, Nfkb2, Nfkbid, Nos2, Nup98, Pawr, Pdcd1lg2, Pgap3, Pim2, Plau, Ppm1d, Ppp3ca, Ppp3cb, Prkce,
Prkch, Prkdc, Psmb11, Ptpn9, Ptprcap, Rac2, Rag2, Rap1a, Rasgrp1, Rassf5, Rc3h1, Rcan1, Rel, Rela, Relb, Relt, Rgcc, Rgs2, Rhoh, Ripk2, Rnf128, Sac3d1, Samsn1, Sash3, Satb1,
Selenok, Sell, Serpina3g, Sesn1, Sh2d1a, Sh2d2a, Siglech, Sit1, Skap1, Skil, Snrnp40, Sox13, Spn, Spta1, St3gal2, St8sia1, Stat4, Stat5b, Stat6, Stk17b, Stk4, Tarm1, Tcra, Terc, Tespa1,
Themis, Tigit, Tnfrsf13c, Tnfrsf14, Tnfrsf1b, Tnfrsf21, Tnfrsf4, Tnfrsf9, Tnfsf13, Tnfsf13b, Tnfsf4, Traf1, Traf5, Trim30a, Trp53, Tspan32, Tusc2, Txnip, Tyrobp, Ube2n, Urah, Was, Wipf1, Zbtb32, Zc3h12d
